Organism: Bos taurus
Source: Gene Ontology annotations
Aspect: biological process
Evidence codes: IEA electronic annotation

Genes annotated directly (1):
- GPR25 (G protein-coupled receptor 25): involved in, IEA

Further genes annotated to more specific terms (3):
FUT4, WNK1, FUT7

GO term: lymphocyte migration into lymphoid organs
The movement of a lymphocyte within the lymphatic system into lymphoid organs such as lymph nodes, spleen or Peyer's patches, and its subsequent positioning within defined functional compartments such as sites of cell activation by antigen.
Identifier: GO:0097021
Parent terms: is a lymphocyte migration
Child terms with annotated genes: lymphocyte migration into lymph node (3)
